Organism: Homo sapiens
Source: DisGeNET, all sources
Class: Neoplastic Process

Score below 0.1, mostly text-mined (19):
CDC73 RUNX2 CD6 CD34 EZH2 GNAS HMMR SMAD3 MCM2 MCM7 MDM2 MEN1 PTH RASAL1 WWOX ZC3HAV1 MIR199A1 MIR199A2 MIR200C

Disease: Ossifying Fibroma
UMLS: C0206640
